Set: bicoid mRNA localization (GO:0045450)
Species: Drosophila melanogaster
Database: FlyEnrichr library GO Biological Process GeneRIF Predicted zscore
Set type: genes predicted for the term from their co-expression with genes already linked to it

Genes (84):
- Acf (ATP-dependent chromatin assembly factor large subunit)
- asp (abnormal spindle)
- Bap170 (Brahma associated protein 170kD)
- bel (belle)
- bin3 (bicoid-interacting protein 3)
- Blm (Bloom syndrome helicase)
- Bub1 (Bub1 kinase)
- Capr (Caprin)
- Cenp-C (Centromeric protein-C)
- Chd1 (Chromodomain-helicase-DNA-binding protein 1)
- clu (clueless)
- cmet (CENP-meta)
- CycA (Cyclin A)
- CycE (Cyclin E)
- Dcr-1 (Dicer-1)
- del (deadlock)
- dom (domino)
- E(bx) (Enhancer of bithorax)
- eIF4E1 (eukaryotic translation initiation factor 4E1)
- elg1 (enhanced level of genomic instability 1)
- Etl1 (Etl1)
- feo (fascetto)
- fs(1)M3 (female sterile (1) M3)
- fs(1)N (female sterile (1) Nasrat)
- Fs(2)Ket (Female sterile (2) Ketel)
- G9a (G9a)
- Gem3 (Gemin 3)
- Girdin (girdin)
- Grip84 (Gamma-tubulin ring protein 84)
- gwl (greatwall)
- Hira (hira)
- hyd (hyperplastic discs)
- Ino80 (INO80 complex subunit)
- Klp10A (Kinesin-like protein at 10A)
- Marcal1 (Marcal1)
- Mcm2 (Minichromosome maintenance 2)
- mei-41 (meiotic 41)
- Mi-2 (Mi-2)
- msk (moleskin)
- msl-1 (male-specific lethal 1)
- msps (mini spindles)
- Mgtor (Megator)
- mu2 (mutator 2)
- mud (mushroom body defect)
- mus101 (mutagen-sensitive 101)
- Naa15-16 (N(alpha)-acetyltransferase 15/16)
- NSD (Nuclear receptor binding SET domain protein)
- Nup153 (Nucleoporin 153kD)
- Nup154 (Nucleoporin 154kD)
- Nup358 (Nucleoporin 358kD)
- Nup98-96 (Nucleoporin 98-96kD)
- Orc4 (Origin recognition complex subunit 4)
- otu (ovarian tumor)
- Pcl (Polycomblike)
- pcm (pacman)
- PolD1 (DNA polymerase delta subunit 1)
- PolG1 (DNA polymerase gamma subunit 1)
- PolH (DNA polymerase eta)
- Polr2A (RNA polymerase II subunit A)
- polybromo (polybromo)
- Ranbp21 (Ranbp21)
- Rbf (Retinoblastoma-family protein)
- rictor (rapamycin-insensitive companion of Tor)
- rig (rigor mortis)
- rin (rasputin)
- Rme-8 (Receptor mediated endocytosis 8)
- rod (rough deal)
- Rok (Rho kinase)
- Sas-4 (Spindle assembly abnormal 4)
- Set8 (SET domain containing 8)
- slpr (slipper)
- Spc105R (Spc105-related)
- spd-2 (spindle defective 2)
- srl (spargel)
- stc (shuttle craft)
- Su(z)12 (Su(z)12)
- Sym (Symplekin)
- Top2 (Topoisomerase 2)
- TppII (Tripeptidyl-peptidase II)
- Uba1 (Ubiquitin activating enzyme 1)
- Usp7 (Ubiquitin-specific protease 7)
- vig2 (vig2)
- woc (without children)
- yem (yemanuclein)
